microRNA set: small nuclear ribonucleoprotein complex (GO:0030532)
Species: Mus musculus
Database: miEAA, GO Annotations indirect mature

microRNAs (7):
mmu-miR-501-5p, mmu-miR-136-5p, mmu-miR-223-3p, mmu-miR-541-5p, mmu-miR-340-5p, mmu-miR-125b-1-3p, mmu-miR-181a-5p
